Gene set: microtubule binding (GO:0008017)
Species: Caenorhabditis elegans
Database: WormEnrichr library Coexpression Predicted GO Molecular Function 2018
Set type: genes predicted for the term from their co-expression with genes already linked to it

Genes (165):
alkb-8, ama-1, ani-1, apc-1, apc-17, arid-1, athp-2, atl-1, atm-1, bmk-1, cam-1, cbp-1, ced-7, ceh-44, clk-2, cls-2, cmtr-1, cpsf-1, cua-1, cyk-3, daf-15, daf-2, dcr-1, depd-5, dhc-1,
dhhc-8, dna-2, dog-1, eel-1, egl-27, egl-45, emb-4, F10G7.10, F46F11.1, gck-4, gcn-2, gei-17, glo-2, gop-1, helq-1, hex-3, hgap-2, him-1, hmp-2, hpo-11, icp-1, jmjd-1.2, K12D12.5, kin-4, klp-18,
klp-19, larp-1, lat-1, let-363, let-526, let-716, lex-1, lrk-1, luc-7L3, magi-1, marc-6, math-33, mdt-17, mel-11, mep-1, met-2, msh-6, mtk-1, mtm-6, mut-7, nfi-1, nhl-2, nmy-2, npp-10, npp-14,
nprt-1, nrps-1, nsf-1, nte-1, osm-3, par-3, par-4, parg-1, pcf-11, pezo-1, phf-10, phka-1, phkb-1, phkg-1, pifk-1A, pik-1, plx-1, pmr-1, pod-1, pold-1, pole-1, polq-1, prg-1, prp-8, psme-4,
ptc-1, ptp-3, R06F6.8, rde-1, rga-4, rgr-1, rin-1, rpm-1, rpn-2, rpoa-1, rrf-3, sam-10, scc-1, scc-3, sdc-3, sep-1, set-16, set-26, sftb-1, sin-3, sinh-1, sma-9, smg-1, smgl-2, snrp-200,
src-1, srgp-1, ssl-1, T04C9.1, T16G12.6, taf-1, taf-2, taf-6.2, tat-3, tbc-17, tbc-8, tbc-9, tbcd-1, tcer-1, tim-1, tlk-1, toe-1, trr-1, tub-2, uba-2, ubr-1, ubr-4, unc-16, unc-2, unc-71,
unc-73, uso-1, vab-1, vps-15, wnk-1, wrn-1, xpd-1, Y48C3A.20, Y92H12BM.1, ythc-2, zfp-1, zfr-1, znfx-1, zyg-8, zyg-9
